Organism: Homo sapiens
Source: Harmonizome dataset GlyGen Glycosylated Proteins
Set type: glycan
Association: protein-ligand (chemical) associations curated from protein association studies
Measurement: association by literature curation

Genes (26):
- AEBP1 (AE binding protein 1)
- APOD (apolipoprotein D)
- ASPN (asporin)
- AZGP1 (alpha-2-glycoprotein 1, zinc-binding)
- BGN (biglycan)
- CALU (calumenin)
- CD44 (CD44 molecule (IN blood group))
- CD59 (CD59 molecule (CD59 blood group))
- CLU (clusterin)
- EGFR (epidermal growth factor receptor)
- FBLN1 (fibulin 1)
- FMOD (fibromodulin)
- GLG1 (golgi glycoprotein 1)
- HP (haptoglobin)
- HPX (hemopexin)
- IGHM (immunoglobulin heavy constant mu)
- KLK3 (kallikrein related peptidase 3)
- LAMP1 (lysosome associated membrane protein 1)
- LAMP2 (lysosome associated membrane protein 2)
- LTF (lactotransferrin)
- LUM (lumican)
- PIGR (polymeric immunoglobulin receptor)
- PIP (prolactin induced protein)
- POSTN (periostin)
- PSAP (prosaposin)
- RCAN1 (regulator of calcineurin 1)

Gene list: G65019XG
Link: https://glygen.org/glycan/G65019XG
